Organism: Arabidopsis thaliana
Source: Gene Ontology annotations
Aspect: biological process
Evidence codes: IBA biological aspect of ancestor; IDA direct assay; IEA electronic annotation; IEP expression pattern; IMP mutant phenotype; ISS sequence or structural similarity; TAS traceable author statement

Genes annotated directly (22):
- ABCD1 (peroxisomal ABC transporter 1): acts upstream of or within, IMP PMID:11706205 | involved in, IBA
- ACX1 (acyl-CoA oxidase 1): acts upstream of or within, IDA PMID:10571860 | involved in, IEA
- ACX2 (acyl-CoA oxidase 2): acts upstream of or within, IDA PMID:10571860 | involved in, IEA
- ACX3 (acyl-CoA oxidase 3): acts upstream of or within, TAS PMID:15743450 | involved in, IEA
- ACX4 (acyl-CoA oxidase 4): acts upstream of or within, IDA PMID:10212254; IMP PMID:12682048 | involved in, IEA; IBA
- AIM1 (Enoyl-CoA hydratase/isomerase family): acts upstream of or within, ISS PMID:10521521 | involved in, IBA; IEA
- CHY1 (beta-hydroxyisobutyryl-CoA hydrolase 1): acts upstream of or within, TAS PMID:11404361
- DCI1 (delta(3,5),delta(2,4)-dienoyl-CoA isomerase 1): involved in, IDA PMID:16040662; IEA
- KAT5 (peroxisomal 3-keto-acyl-CoA thiolase 2): involved in, IBA
- MFP2 (multifunctional protein 2): acts upstream of or within, IEP PMID:10816107 | involved in, IBA; IEA
- PEX1 (peroxisome 1): acts upstream of or within, IMP PMID:17478547
- PEX10 (peroxin 10): acts upstream of or within, IMP PMID:17478547
- PEX12 (peroxin-12): acts upstream of or within, IMP PMID:17478547
- PEX13 (peroxin 13): acts upstream of or within, IMP PMID:17478547
- PEX4 (peroxin4): acts upstream of or within, IMP PMID:17478547
- PEX6 (peroxin 6): acts upstream of or within, IMP PMID:17478547
- PKT3 (peroxisomal 3-ketoacyl-CoA thiolase 3): acts upstream of or within, TAS PMID:9490742 | involved in, IBA
- PKT4 (peroxisomal 3-ketoacyl-CoA thiolase 4): involved in, IBA
- PNC1 (peroxisomal adenine nucleotide carrier 1): acts upstream of or within, IMP PMID:19073762 | involved in, IEA; IBA
- PNC2 (peroxisomal adenine nucleotide carrier 2): acts upstream of or within, IMP PMID:19073762 | involved in, IEA; IBA
- SCP2 (sterol carrier protein 2): acts upstream of or within, IEP PMID:18687588
- TED3 (Pex2/Pex12 N-terminal domain-containing protein / zinc finger (C3HC4-type RING finger) family protein): acts upstream of or within, IMP PMID:17478547

Genes annotated directly: involved in, IEA (4):
ACX6, ECHIA, AT3G06690, ACX5

Genes annotated directly: involved in, IBA; IEA (5):
AT4G16800 ECH2 ECI1 HCD1 IBR10

Further genes annotated to more specific terms (3):
- ETFBETA (electron transfer flavoprotein beta)
- IBR3 (acyl-CoA dehydrogenase-like protein)
- ETFALPHA (electron transfer flavoprotein alpha)

GO term: fatty acid beta-oxidation
A fatty acid oxidation process that results in the complete oxidation of a long-chain fatty acid. Fatty acid beta-oxidation begins with the addition of coenzyme A to a fatty acid, and occurs by successive cycles of reactions during each of which the fatty acid is shortened by a two-carbon fragment removed as acetyl coenzyme A; the cycle continues until only two or three carbons remain (as acetyl-CoA or propionyl-CoA respectively).
Identifier: GO:0006635
Parent terms: is a fatty acid catabolic process; is a fatty acid oxidation
Child terms with annotated genes: fatty acid beta-oxidation using acyl-CoA dehydrogenase (3); fatty acid beta-oxidation using acyl-CoA oxidase (5)
